microRNA set: Esophagitis
Species: Homo sapiens
Database: miEAA, MNDR precursor

microRNAs (3):
- hsa-mir-143
- hsa-mir-145
- hsa-mir-205
